MTARC1 (Homo sapiens): relations recorded in curated interaction databases

MTARC1 interacts with ADCK2 (IntAct/BioGRID) [PMID 32707033]; AKAP1 (BioGRID) [PMID 34079125]; ANLN (BioGRID) [PMID 31586073]; AR (BioGRID) [PMID 32814769]; ATP6V1B1 (BioGRID) [PMID 22939629]; BDH1 (IntAct/BioGRID) [PMID 27173435]; C3orf52 (BioGRID) [PMID 33961781]; CDC42 (BioGRID) [PMID 31871319]; CFTR (IntAct) [PMID 36012204]; CHRNA4 (BioGRID) [PMID 33961781]; CHRNB2 (BioGRID) [PMID 33961781]; CHST15 (BioGRID) [PMID 33961781]; CLEC16A (BioGRID) [PMID 36538041]; DERL1 (BioGRID) [PMID 34079125]; EPHB6 (IntAct/BioGRID) [PMID 32296183]; EXD2 (BioGRID) [PMID 32877691]; GDPD5 (IntAct/BioGRID) [PMID 28514442, 33961781]; H2AP (BioGRID) [PMID 33961781]; HNRNPL (BioGRID) [PMID 28611215]; HSCB (IntAct/BioGRID) [PMID 28380382]; HSPD1 (IntAct/BioGRID) [PMID 30021884]; KCNA2 (BioGRID) [PMID 33961781]; KCNMB3 (BioGRID) [PMID 33961781]; LACTB (IntAct/BioGRID) [PMID 31617661]; LRRTM1 (IntAct/BioGRID) [PMID 28514442, 33961781].
MTARC1 interacts with MAGEA8 (BioGRID) [PMID 33961781]; MARCHF4 (BioGRID) [PMID 33961781]; MOSPD2 (IntAct) [PMID 29858488]; MRPL15 (BioGRID) [PMID 22939629]; MRPL39 (BioGRID) [PMID 22939629]; MYBBP1A (IntAct/BioGRID) [PMID 27173435]; NAA11 (IntAct/BioGRID) [PMID 32296183]; NDUFB10 (BioGRID) [PMID 22939629]; NDUFB4 (BioGRID) [PMID 22939629]; NDUFS4 (BioGRID) [PMID 22939629]; NMRAL1 (BioGRID) [PMID 31796584]; OPTN (BioGRID) [PMID 31723608]; PAM16 (IntAct/BioGRID) [PMID 27173435]; PCDHGA5 (IntAct/BioGRID) [PMID 28514442, 33961781]; PCDHGC4 (BioGRID) [PMID 33961781]; PDHX (BioGRID) [PMID 22939629]; PGM3 (IntAct/BioGRID) [PMID 27173435]; PRKN (BioGRID) [PMID 23503661, 35256949]; QTRT2 (IntAct/BioGRID) [PMID 27173435]; RAB6C (BioGRID) [PMID 22939629]; RAC2 (BioGRID) [PMID 31871319]; RHOA (BioGRID) [PMID 31871319]; RHOC (BioGRID) [PMID 31871319]; RHOD (BioGRID) [PMID 31871319]; RHOG (BioGRID) [PMID 31871319].
MTARC1 interacts with RHOH (BioGRID) [PMID 31871319]; RND2 (BioGRID) [PMID 31871319]; RUSF1 (IntAct/BioGRID) [PMID 27173435]; SDHA (BioGRID) [PMID 22939629]; SIDT2 (BioGRID) [PMID 33961781]; SLC25A29 (IntAct/BioGRID) [PMID 27173435]; SLC25A46 (BioGRID) [PMID 22939629]; SPINT2 (IntAct/BioGRID) [PMID 28514442, 33961781]; SRPRB (IntAct/BioGRID) [PMID 26186194, 28514442, 33961781]; TFB2M (IntAct/BioGRID) [PMID 27173435]; TGOLN2 (BioGRID) [PMID 35696571]; TMEM30A (IntAct/BioGRID) [PMID 26186194, 28514442, 33961781]; TOMM70 (IntAct) [PMID 33845483]; UBC (BioGRID) [PMID 16196087]; UGT1A7 (BioGRID) [PMID 33961781]; ZC3H4 (BioGRID) [PMID 22939629]; ZNRF4 (IntAct/BioGRID) [PMID 28514442, 33961781]; ZRANB1 (BioGRID) [PMID 35944360].